GO term: seryl-tRNA aminoacylation
Species: Pseudomonas aeruginosa PAO1
Database: Gene Ontology annotations
Description: The process of coupling serine to seryl-tRNA, catalyzed by seryl-tRNA synthetase. The seryl-tRNA synthetase is a class-II synthetase. The activated amino acid is transferred to the 3'-OH group of a serine-accetping tRNA.
Identifier: GO:0006434
Parent terms: is a tRNA aminoacylation for protein translation
Aspect: biological process
Evidence codes: IBA biological aspect of ancestor; IEA electronic annotation

Genes annotated directly (1):
- serS (serine--tRNA ligase): involved in, IEA; IBA
